Relations of Homo sapiens WDR31 in MSigDB transcription factor motif sets, through Pathway Commons

WDR31 has its expression controlled by NF1; SP1.